Gene list: MP_ABNORMAL_VAS_DEFERENS_MORPHOLOGY
Species: Mus musculus
Database: MSigDB 2026.2.Mm, Mammalian Phenotype Ontology
Description: any structural anomaly of the secretory duct of the testicle that carries spermatozoa, running from the epididymis, of which it is the continuation, to the prostatic urethra where it terminates to form ejaculatory duct
Exact source: MP:0002769

Members (21):
Ar, Ash1l, Atf4, Brd4, Cftr, Cyp11a1, Dact1, Emx2, Hoxa10, Hoxa11, Hoxa13, Insl3, Lamc1, Lhcgr, Lhfpl2, Nhlh2, P2rx1, Pax2, Porcn, Ret, Wnt9b
